Diminished tissue alpha-L-iduronidase activity
Homo sapiens, Human Phenotype Ontology gene annotations

Concentration or activity of alpha-L-iduronidase (IDUA; EC 3.2.1.76) below the lower limit of normal. FECH enzyme can be measured in multiple tissues including cultured fibroblasts and leukocytes.

Identifier: HP:6000910
Parent terms: is a Abnormal tissue enzyme concentration or activity

Genes with this phenotype in their diseases (1):
- IDUA (alpha-L-iduronidase): Hurler syndrome (OMIM:607014, 10/10)
